# OCT4-19829295-ESCS-HUMAN

Organism: Homo sapiens
Source: Harmonizome dataset ChEA Transcription Factor Targets 2022
Set type: transcription factor
Association: target gene-transcription factor associations from low-throughput or high-throughput transcription factor functional studies
Measurement: association by data aggregation

Genes (1580):
CLIP3, TMX1, NHLRC1, QRICH2, ATP8B2, FKBP6, STK32A, SHKBP1, ASRGL1, THRB, DNAH8, HHATL, TP53TG5, TAT, ETV5, HCK, PSMC5, SMCP, MUL1, GPR162, RFPL4A, NRXN2, MANF, SLITRK6, PPP1CB,
DCAF8L2, RUNX1, KPNA5, CRIP3, SKI, OR52N4, AP2S1, BAG3, PPM1H, TMEM130, RFPL1, CYP20A1, PPRC1, CNP, IL23R, HS6ST1, GNB1, LHFPL2, ZNF813, ERI2, TUBB2A, KHDRBS1, AKTIP, VIPR1, MPPED2,
TBC1D20, PFKFB3, ASGR1, ARAP3, OLFM1, PDRG1, BRPF3, IL15RA, TFCP2, KBTBD2, DDX46, PRSS8, KCNJ6, MLANA, NCAPG2, NAT10, ZNF41, ARMC9, NLRP12, SMARCE1, BMPR1A, KHSRP, TTYH2, SNX3, SP4,
PER3, INO80, NDUFB11, MORC3, AQP7, COL20A1, CAV3, MAST1, CAD, NFE2, DSEL, NANOS1, GPR21, ZNF662, ASXL3, FBXW5, COMMD9, FOXP4, FOXH1, CRK, KCTD5, DNLZ, FHAD1, EIF4E, ZNF578,
OLIG3, MYL3, MECP2, ZNF484, SBNO1, SERPINB9, BDH1, RIC8B, SLC7A5, RBM45, RHOBTB3, NTNG2, S1PR4, CEL, LTC4S, MDFI, XPO7, TRIM8, ITGB4, COG6, S100A7, NR1D1, RAB4A, ZBTB34, SDK1,
TAOK1, OR6C75, PIM2, SDC1, GRIA4, RAB3D, ANO2, LITAF, FGF8, EYA1, KLRG1, DIP2C, OR6C4, RNASEH1, TLR1, GRM4, BLVRA, RICTOR, FCGBP, DBT, RCBTB2, DKK3, PPA1, CAMSAP1, MED16,
UBE3A, B4GALNT4, PRPF38A, EYA2, NAA40, NHS, SNRPE, ELFN1, CENPO, MCF2L, ZNF180, RELA, PSG1, EPC2, PAQR7, FAM171A1, SSU72, TRIB3, GPR84, SLC38A2, CBL, LFNG, GPAA1, GAA, PCSK1,
ZNF480, DGKK, THNSL1, SLFNL1, DPF2, KCNJ13, STK25, RFXAP, MED13L, ACHE, MCRS1, CPA2, DSC1, POM121C, SPINK2, TPP1, MACROD2, KLHDC4, UPB1, CENPA, TAGAP, PDIA5, TEAD1, BTNL9, ISYNA1,
ADORA3, ARL9, MAML1, GPR37L1, IQGAP2, FKBP8, ARHGEF7, TTLL4, POMGNT1, GNB2, WASF3, TNXB, PDS5A, S100PBP, DDX41, RNF126, MYO16, SRPK1, GIMAP6, RHOT2, SLC12A1, NEFL, KHDC1L, KIAA1191, RASSF1,
GCNT3, FNBP1, ZNF341, LRSAM1, RBM17, UQCRB, IGLON5, GOLPH3, CCKBR, CAV2, SASH3, GLYATL1, SLC23A3, ZBTB7A, HTR2A, ZBTB47, CUX2, UNC93B1, TSHZ1, SDHC, SLC4A1, TMEM160, PSMF1, FAM133B, VHLL,
TFDP3, PCCB, F12, TRIM43B, RBBP4, KRTAP1-3, SH2D6, AP2A2, ZNF597, RPL39L, MINK1, ZFYVE21, SNX4, ZNF616, PARP11, WFIKKN1, TBX4, SRGAP1, TBC1D16, MTHFD2, COL15A1, WNT2B, ATP6V0E1, PTGIR, MMEL1,
STAU2, RNF220, SLC35A1, SRCAP, XPC, AEBP1, DNAH10, CD1D, SOD2, MBOAT7, ZC3H7B, SETX, RAB8A, CTTN, IL12RB2, PLEKHG4B, TRH, UBE2J2, GRID2IP, CDK5RAP3, CBX4, SIRPG, PARD3, NUP62, LIMD1,
SLC4A4, FZR1, HOXC5, LINGO4, EFNA5, ASB8, PFKFB4, ABAT, TAF1B, TMEM201, C2CD4B, CCDC70, MYLK2, ADCK5, ST8SIA5, ACOT7, ZNF468, RTN4RL1, NOL3, TEAD4, PPARG, SLBP, SNRNP35, SYNGR2, COL8A2,
SEMA4B, ZBTB40, NOM1, BIN2, TMEM18, DEFB129, LAMP2, KRT2, TLE6, GOSR2, DGS2, PDGFA, KLRG2, B4GALNT2, HSPA12B, HSPA8, ARSB, WIPF3, GOLGA6B, CPLX1, OR1J1, FAM24A, FMN2, HK3, TNRC6C,
TNRC18P2, MYADM, PRDX5, FANCL, PVRIG, SUN1, MAP2K4, BTRC, USE1, SLC5A5, TMEM52, FAM167A, ICAM1, ZMYND8, ZNF707, LAMP3, HTR1D, CGA, TECPR1, SHISA4, FBXO28, PXDN, SLC17A5, STXBP5L, RTN3,
LAX1, PFDN5, GPR3, ITFG2, SLC67A2, UNC5A, PSMA4, ZNF665, HSD3B7, DNAJA1, ADAMTS2, PHF3, RUFY1, FASTK, KCTD1, ABCC8, EPS8L3, KDM1A, SMC6, ZC3H3, CEND1, BCL11B, DNM1, IMPA2, RPL7L1,
EFNA1, PADI2, JOSD2, EPHX1, GRID1, CLSTN1, P4HTM, CELF1, PER1, ISG15, PADI6, STK11, TRIB1, EPPK1, CD302, GUCY2C, SLC46A2, DAND5, RAB40AL, RRP8, KPNA2, REEP1, FSIP1, THUMPD3, ADAMTSL2,
PPP1R16A, PDE4A, SEC22B, CYCS, CABLES2, LMX1B, RGS7, ZBTB7B, HGSNAT, ANKRD28, EMP3, TP53BP1, BCL6, SNTG2, NPAS1, ICAM4, BIK, ZNF613, EFHC1, GAPVD1, MED28, NUDT12, PAQR9, UBE2Q1, ROR1,
PRELP, ORMDL3, PLA2G4C, ZNF296, SLC34A2, CPVL, CSMD1, EFCAB5, MEGF9, ADAR, ROR2, KPNA6, LAMB3, S100A8, LCTL, SLC14A1, TMPRSS4, MCHR1, LNX1, DBH, PHF6, GSX2, ACAP3, MXI1, MAPK9,
SYK, TAS2R38, IL22RA1, RAB12, DNTT, AIFM2, DCAKD, DEPDC7, MAP7, FAM81A, RPL15, PRKCD, TMEM72, MAPKAP1, TRIM64, SDK2, PLG, NOP56, KREMEN2, PRAF2, MAPK8IP3, CTNNBL1, GALNT11, SLC26A6, HPX,
SPNS2, FBLN1, RESP18, PHF1, IER3, MUC12, SPATC1, CUL2, OR5B17, RNASE12, NUDT4, DCAF5, PTPN21, ING2, MAP3K3, KCNMB1, RASD2, TBC1D9, SLC45A4, CREB3, KIFC1, SLCO4A1, PTGES, DUSP2, SOX1,
STAMBP, HACL1, MMRN2, CCND2, ADPGK, HAS1, PJA2, PPP1R13B, STAG1, ANKMY2, TULP4, CXXC5, ZAN, HTATIP2, DGUOK, TRAPPC8, DPP9, RPS27L, ATL3, PHF20, PRCD, ZNF746, KRT33B, CDH5, BNIP3,
SPIB, CPNE1, CD163, HOXA1, EFHB, SPINK1, PECAM1, FOXK1, TRIM62, ELOVL2, MYBL2, MTF2, GFM1, RPS19BP1, HRNR, BUB1B, CRYAA, PTPRJ, CACNA1I, TAF10, PRSS48, GRINA, SLC5A7, TAF13, CLU,
VAMP4, FOXO4, LPCAT3, KIAA1958, PSG2, CUL4A, CYP4X1, SLC4A7, PLAGL1, PDHX, HAUS1, TUBA4B, PDGFRB, AIF1L, FLRT1, OR6B3, USP54, SMOC2, FBXO47, B3GNT7, ZNF384, TMEM200C, FOXN4, HOXC13, CXCR2,
NUP133, RGS3, CCL24, FBXO16, ZNF768, SCN4B, RBM12, TCIRG1, SCAND1, DCTPP1, FASTKD4, ADAM33, ZFAND3, ZNF469, CAPN7, INA, TMC7, ARL4A, GRAP2, HOXC4, BRD10, GLT6D1, COL5A1, CGREF1, PLXND1,
GPN1, MBL2, NMNAT3, PSIP1, EBF4, UBXN7, INTS10, TBL1X, LMTK2, ZNF527, IRF8, IQSEC3, PRKDC, WDR91, NOL9, MRPL46, NUDT16, KIF2A, DPP3, IRAK1, GIMAP7, PIN1, WDR70, XPNPEP2, CD4,
ETV1, LDHB, PRG2, RBL1, MMD, SCGB3A2, TRIT1, OR2A4, STAT5B, PRDM11, PLVAP, HGFAC, RAP1GAP2, SYT5, TRANK1, LRP8, EHHADH, CYP2U1, CBX8, TRPV4, KBTBD11, NQO2, CHEK2, GRB7, TMEM26,
TSSC4, KNDC1, MPND, CHRAC1, ZBTB8B, RPS26, INSC, CALM3, SCARA3, SLC27A1, MARVELD3, USP36, NT5DC3, DOK6, TSSK6, COMMD8, COX19, SMAGP, LDLR, EIF1B, DDX56, SHE, MYO7A, CARHSP1, EMX2,
PMVK, PDE8B, HERC1, S100Z, CHAF1A, PPP2R2A, MTMR10, STAM, PMP22, OVOL1, ZNF691, SDHAF2, NRG4, CAPRIN1, IPCEF1, NEUROD2, EPAS1, CYTH1, TCEA3, MAPT, PSMA6, CNDP1, DSTN, TMEM213, KIF25,
NRBP2, CDKAL1, MOCS3, EVI5L, TNPO3, NUP93, MASTL, ZNF251, EREG, PSMG4, TRAK1, FBN3, CDC34, NPEPPS, DDX43, PNPLA5, KIF19, SRL, HSPA4L, MYH3, TUB, TET3, LILRB1, ILF3, DAAM2,
NMT2, HTR6, CIDEA, CSDC2, ERMN, FOXN3, TMCC1, NMNAT1, ELFN2, RALGDS, KCMF1, LARP6, MYL10, REPIN1, GCDH, GDF15, SERPINB1, DACT3, FLNB, BIRC3, PIK3R2, MTMR1, TTC23L, RUNX3, TM4SF1,
UNCX, USP7, GIMAP5, ONECUT3, ZNF226, CPT1A, CDC14B, NDUFAB1, LILRB4, NKIRAS1, KDM3B, PSG6, KCNQ5, EDC4, ANKRD2, DMBX1, ARHGEF18, NELL1, NOTCH4, SYNM, ADRA2C, FGFR4, TRPC6, SRPK2, TRNAU1AP,
OSBPL3, E2F3, KIDINS220, TUBAL3, AKR1D1, LAMB1, SLC4A8, ZNF329, WASF2, ZNF160, LCOR, NADK, EPS15L1, ITPRIPL2, SIRT5, C3, ANKRD12, IL17RA, CASP10, ABCA5, ARHGAP27, TECPR2, GARNL3, RAB17, MCOLN1,
MYCN, CMTM3, PHIP, GNG7, PHACTR4, STARD3, RPS15, PTGIS, LMLN, SP8, SCIN, ZNF808, U2AF1, RRAGD, UQCRH, DMAP1, ACVR2B, EEF2, CARD9, SLC9A1, MSC, SRRM2, ELOVL7, RBM14, LRFN4,
ARMC8, CC2D1B, ITPR3, TBC1D3C, SRGN, ZNF785, FECH, NKX2-1, CPSF4L, KCNQ2, LPP, PITRM1, SLC2A6, IRGC, HIC2, SLC7A8, RIMS4, COLEC12, BAZ1B, STH, RETNLB, OR4Q3, LIMK1, ZNF609, MEIG1,
LILRP2, DDX19A, PHTF1, NBPF1, DAZL, STAT5A, DPYSL5, MOB2, RAPGEF5, ALPK2, PGAM2, LSG1, MYO1H, ITGA5, MUC1, TSPAN9, ATXN2, SCGB1A1, KCNJ16, PLEKHA7, IVL, UBE2R2, ANP32B, DXO, RAB22A,
DCAF15, KRT6A, DGKZ, NT5C2, VTCN1, SLC38A1, SV2C, EEF1E1, NFIC, PRR22, ZBTB43, RPS21, SHC2, R3HCC1, TCF7L1, AMIGO2, SLC2A5, CARNS1, RAB11FIP5, RDM1, ARFGEF2, CHIT1, KLHL10, CDK13, TOP2B,
BRS3, EML1, SCGB3A1, SLC39A11, SLC12A2, SMTNL2, SERP2, APOD, RHOT1, CACNA1D, C2CD4C, SCPEP1, NXF3, PCDHGB4, RNF112, SIN3A, CCNJL, NPC1, RUFY2, GNB3, ZNF777, GTF3C5, RAB1B, RNF2, TAF8,
ERGIC3, MRPL51, SCAPER, ISX, B4GALT1, RPL28, CAMK1D, GOLGA6L10, ETHE1, SIGLEC6, TBX20, MAST3, HAX1, VDAC3, KIF14, CNTNAP4, CDX4, SERPINE3, UBE2S, PIWIL2, MRPS2, EPB41L1, SMPD3, SGSM3, IL20,
EEFSEC, EFCAB10, SVOPL, PGLYRP3, PIAS4, SLC26A11, TSKU, RNF144B, KIAA0513, SCEL, ZAR1, EZH2, SH3D19, TBX5, TMEM161B, IGFN1, MASP1, DIDO1, JPH3, ATP6V1C1, ATP8B3, LIN9, TRIL, ATE1, ANTXR1,
BIN3, DDX20, RAB8B, ANKRD27, SLC30A6, MICALL1, CD40, CACNA2D4, ZNF446, CDHR2, FBXL15, SNAP29, MPPED1, NEIL2, WDR7, GLI2, ZNF483, ZNF385A, MTHFD2L, GRHL2, IGF2BP2, CATSPER1, INPP5K, SAMHD1, GABRG1,
SYT3, MT1X, CAPZB, EFHD1, POLA2, C2CD3, BHLHE40, PDPN, USP49, IMMT, MEX3D, CHRNE, HHIPL2, KRT81, TYW1, OTUD7B, HIPK4, NOTCH1, TPBG, VWA3B, KDM2B, RXRG, ZNF346, PHF12, TCP10L,
DDX18, SLC2A9, RTN2, PRICKLE4, ZSWIM6, OSBPL5, GPATCH1, HOXB1, ARID4A, SMARCA2, KDM4C, WDR47, SCMH1, SPDEF, LCN1, FOSB, PARP1, SYNJ2BP, GATA5, ST3GAL2, SREBF1, FBXL4, GJA3, GPN2, PIP5K1C,
TLE3, FAM43B, JOSD1, CD300E, FAM114A2, MET, WDR88, EEPD1, SPTAN1, ARID4B, TBX21, SLC2A8, EPS8L2, DAGLB, PSMD13, LYPD5, TSPAN1, RANBP9, CXCL14, MAST2, HLA-DPA1, TOLLIP, UBXN11, APOC1, TNS1,
SLFN12L, MYOM3, OR8B2, CRISPLD2, FBXO10, MAPRE3, TMEM37, ARL14, TP53INP1, EZR, GRB2, NPAS2, SMC3, FST, NELL2, CRYBA1, PLIN5, NAV1, ITPKB, ANKRD53, PSMD6, SLC25A1, HAUS7, SUN2, KCTD13,
SLC43A1, TMIGD1, FBXO27, DOCK9, FYRD1, WDR19, DLG1, PACSIN2, SENP8, CHD7, PAX5, GPR12, CAMKV, SLC19A2, NDUFS6, HOXA3, VSTM2L, COQ5, ZNF414, RALGPS1, RCAN3, IL5, TMEM127, ZC3H11A, DDIT4L,
SATB1, SUMO4, PITPNM2, SLC25A33, BGN, FCER1A, MIB2, OAS1, IMPG2, RNF213, PBX3, CDC42EP2, ZNF701, CC2D1A, GPR173, COQ6, LGALS3BP, PTPRE, SEMA6A, ANGPTL7, HES2, ATP6V0A1, HDAC9, ATP13A2, GTF3C2,
ADRB3, SEPHS2, AGPAT5, SEC24A, OTC, CALD1, GPR26, RBM24, DNAH17, TIMP2, HIP1, COBL, RNF111, EFHD2, TAC1, PCDHAC2, TRIM11, NDRG1, CPXM2, SLC52A1, ATR, ENHO, RAB10, ANKRD35, MGRN1,
APLNR, TRAM1, BMP8A, BCAS2, DHRS7, FBXL12, WDR87, TNFRSF10B, TSLIG1, ARID1B, SYT2, NGDN, BEGAIN, MRPL28, RAD17, MPZL1, DIRAS3, SCN5A, TNFRSF9, FAIM2, GNA11, CHN2, PMPCA, FOXM1, TXLNB,
FAM53A, WFS1, TCP11L2, FANCE, USH1C, FPR1, COL4A2, MC5R, CD82, KDM2A, SLC2A4, ASXL2, SFRP5, ERMP1, EEIG1, PNPLA6, DNAJC11, KRTAP9-2, NR4A1, FZD9, BIN1, ZNF764, UMPS, ZNF696, DEGS2,
RFX2, LRRC4B, ALPL, OR4N5, PDE4C, KNTC1, MARK3, EIF2AK2, DEFB135, POMC, NFE2L2, RPS20, UQCR11, PUM1, PPFIA4, NCR3, CACNG2, REXO1, WDR20, DENND5B, ZCCHC14, MYBPC3, SLC27A2, TPPP, RASGRP1,
RAB43, WWTR1, CCIN, PRKCZ, GNL3L, SLC2A3, PRSS41, FGF7, ZNF561, ITGA9, ANKIB1, SGSM2, SHC1, TAB3, DRD2, FSTL3, ATP2B3, ABTB2, LDLRAD3, SLC15A1, DOCK11, COPZ1, EPN1, SFN, TAPBP,
CRMP1, SFMBT1, CCNF, RPL37A, PPP3CC, SLC25A42, CUL5, DPYSL4, SOD3, MBTPS1, OR10J1, ARID1A, BNC2, TRIM9, IGSF10, OR10A3, SNRNP200, FRMD4B, CHRNA4, TDO2, TTC14, TTC16, PXN, NTAN1, ELN,
GPSM3, GPR25, FEV, YY1, RAB40C, CHD1, ANK3, ZNF575, NLGN4X, GPX4, RHOQ, UBB, ZNF429, ADM, ETV4, AHNAK, SUPV3L1, UNC119, CDC6, COX7A2L, SYNGR3, TFRC, FEM1C, ADAP1, CCR4,
GTF3C6, EARS2, NCBP2, UBXN6, ITGB2, KRT36, OR7D2, DRD5, IQSEC1, GATA4, SSBP2, SVOP, DIAPH1, DUSP13B, SIX1, USP37, RAD9A, NPTX2, DOK7, RBX1, PPDPF, PDE9A, FAM117A, SLC9A5, TCF3,
ZNF845, RGS12, GRTP1, KCTD11, TMEM45B, SF3B1, LBX1, SAP30BP, NUFIP2, OCM2, CD9, RHEBP1, SPINT4, YTHDF1, TRAF7, CA8, ALKBH5, TRAFD1, APOM, DMRT3, GP9, TALDO1, HTR5A, FRMPD2, ATRIP,
ANKLE1, CPNE9, CSE1L, CCNE2, AFM, ENPP7, CDK5RAP2, PFKM, MELTF, KDM4B, CD74, SFTPB, ZNF713, ANKFN1, LAMP1, BTBD2, MCAT, PAPPA, PGA5, ADORA2B, HEY2, NT5M, PPIAL4D, PRDM4, NLRP5,
DPY19L4, PRDM15, ZNF224, MRPL11, CNKSR1, TDRD9, ZYG11A, THYN1, CYB561D2, CLN3, HIC1, MRPS10, PAX2, ZNF839, CDK5RAP1, RSPO3, DAGLA, TIE1, MYO9B, SLC24A1, PYGB, ZNF407, P2RX3, TMEM217, UBE2O,
EIF3C, MAGEA1, SLC37A2, ANKRD44, RBM19, ITLN2, IER3IP1, SLC38A8, GET1, PIWIL4, TMUB2, ZNF275, B3GALT6, ANKRD24, SLC23A2, MYO1G, PKD1, USP1, TEX101, NFE2L1, ADAD2, USP26, DCP1A, MYL2, INTS8,
HGF, USP18, TTLL12, RNF212, IQCF1, INTS1, EDAR, FAM120AOS, CFTR, ZNF629, AATF, BLVRB, WNT10A, ZNF230, ZNF689, SLC26A1, MAP1LC3B, AFG3L2, CASQ2, FABP3, TPM4, KIAA1549, HSP90AA1, SLC25A18, FRG2C,
GRIN2C, ROM1, ICAM5, BMP7, ZNF490, PFDN1, TUFM, SCARF2, PPP1R12C, AGXT, UBE2F, HLA-C, CFD, ADCK2, PPARD, SMURF2, VWF, ZNF485, CADM1, CSF3, EHBP1L1, GPRIN1, UBE2E1, TSPYL2, ANO9,
GTF2E1, COMP, TMC4, YIF1B, KRT35, PSAPL1, CLDN3, CKM, UBN1, FBXL16, CPXM1, LZTS1, SCRT2, HSPA2, DDX24, CTSG, OTUB1, MEI1, SIRT4, BTNL3, NPL, DHX30, HPD, HMGXB3, MARVELD1,
APC, GALNT1, PEX10, TTC19, DNAJB2, GNL1, DDOST, SWAP70, SAMD11, KCNJ15, TMEM151A, MICAL3, CABP7, HHLA2, STX11, MRPL36, ABCB1, EFR3A, POLR3H, JAZF1, CHST12, PTPN23, THSD4, KRT1, OR2K2,
PECR, TNFRSF25, CASP14, CLEC3B, TET2

Study: PMID:19829295
